# sarcoplasmic reticulum (GO:0016529)

Organism: Caenorhabditis elegans
Source: WormEnrichr library Coexpression Predicted GO Cellular Component 2018
Set type: genes predicted for the term from their co-expression with genes already linked to it

Genes (86):
alp-1 egl-44 pat-4 rpl-23A.1 unc-95 exc-7 kgb-1 unc-98 cal-2 klp-3 mpz-1 rpl-11.2 pbo-5 ifb-2 best-23 mca-2 dyc-1 ptp-1 egl-15 fut-1 sir-2.2 ceh-18 tax-6 twk-8 rig-6
adah-1 camt-1 kin-36 kin-29 acr-8 gid-2 klp-4 ZC190.4 rfip-1 saeg-1 vha-5 lin-18 mrp-1 pef-1 K02D10.1 feh-1 cdk-14 lev-10 gpd-3 unc-1 cpz-2 mans-2 hif-1 abts-3 unc-82
tmc-1 F54D1.6 lev-1 zyx-1 bar-1 lec-5 deb-1 unc-96 ncr-1 aldo-1 R07E3.1 Y43E12A.2 nlt-1 ifa-1 sma-5 exc-5 unc-49 anmt-3 trak-1 nhr-3 sup-12 lat-2 Y65B4A.2 D2092.4 hot-9
bam-2 egl-13 nlg-1 lgc-34 kin-2 prdh-1 tag-343 myo-3 lim-9 sem-4 gpa-12
